Organism: Homo sapiens
Source: TransmiR v3, ChIP-seq

Level 1: binding at a predicted promoter (15):
hsa-mir-6724-1, hsa-mir-4751, hsa-mir-10401, hsa-mir-6529, hsa-mir-20a, hsa-mir-19a, hsa-mir-3648-1, hsa-mir-92a-1, hsa-mir-10396b, hsa-mir-18a, hsa-mir-12136, hsa-mir-6724-4, hsa-mir-19b-1, hsa-mir-6724-3, hsa-mir-17

Level 2: binding at a promoter supported by high-throughput data (15):
- hsa-mir-664a
- hsa-mir-600
- hsa-mir-581
- hsa-mir-6506
- hsa-mir-4523
- hsa-mir-6835
- hsa-mir-612
- hsa-mir-484
- hsa-mir-3193
- hsa-mir-1304
- hsa-mir-3173
- hsa-mir-4639
- hsa-mir-4459
- hsa-mir-5088
- hsa-mir-4485

Transcription factor: HNRNPH1 (heterogeneous nuclear ribonucleoprotein H1)
